Organism: Homo sapiens
Source: ChEA3 tissue library, ovary
Content: genes co-expressed with the factor in samples of this tissue

Co-expressed genes (300):
DSTNP4, UTY, CTD-2057J6.2, ENO1P3, AC112198.1, RP11-261C10.8, RP11-635O16.1, IGBP1P3, ALOX12P1, CNOT7P2, RAC1P6, NOC2LP2, OR10AB1P, DEFA10P, RP11-96L14.7, RP5-828K20.1, RBM22P1, RP11-206P5.1, RPL23AP93, NAT8B, AC009274.6, RP11-277I20.3, IGBP1P5, ACE3P, TNPO1P3,
AC005255.6, LILRB5, SUGT1P2, KRT18P57, MRPL48P1, GJD4, RHOT1P1, COL6A4P2, FOXR2, GAPDHP75, OR7E101P, EIF4A1P8, ENO1P2, SLC6A3, RP11-357K9.2, VN1R1, DUX4L51, FSAF1, MSNP1, SNRPD1, OR51G2, RPL23AP32, RFT1, CCDC116, CFL1P2,
RPL23AP34, RP11-497H16.5, RP11-611L7.2, FSCB, HNRNPA1P68, CTB-167G5.6, KIF4B, NYX, CUZD1, HMGB1P27, PRAMEF2, ZNF544, RP11-700P18.1, NPAP1P2, SPATA3, BCO2, RP11-578O24.2, MRLN, MTCO1P25, GJD2, CT45A11P, CWH43, RP11-227D13.2, RCC2P7, NCR3,
TTC23, HMGB3P8, PALM2AKAP2, AC074141.1, ITK, ZNF676, SERF1A, TERB1, FAM90A27P, TMEM253, CENPIP1, FRMPD1, SPATA7, TRIM7, AC011242.5, FDPSP8, ABCB10P1, NODAL, MFAP1, TBX6, NUP35, KRT8P12, NDUFA5P11, RPS20P33, LINC03042,
QRSL1P3, OSTCP1, FDPSP5, EIF4A1P9, NFE2, NIM1K, RP11-20L24.1, ZP4, TMEM78, KDSR, SYN3, RP11-234A1.1, PSAPL1, OR2AT4, BPIFA3, MAPK8, AC013410.1, TRIM5, LETM2, ZNF669, PLEKHD1, TSPO2, AGBL2, CCDC170, SAYSD1,
POFUT3, RP11-175P13.3, MYOCD, VPS33A, TNPO1P2, RP4-775C13.1, ZNF174, AC024560.3, KYAT3, MTCO1P55, PGBD3, RP1-140J1.4, GHDC, FDPSP1, DUSP28, AC009060.2, HCG27, RALGPS1, HSH2D, VMAC, PKMP2, IL17RD, RPS2P52, RNF39, ZNF711,
RP1-232L22__B.1, PPP1R14BP2, PCBD2, TAS2R3, POMZP3, SOCS7, CEP57L1, MAN1C1, MSANTD2, DHRS1, PEX5L, FAR2P2, SLC47A2, CLIC4P1, SLC25A45, LYPD5, CA14, GRAMD4P7, RP11-793H13.10, KIR2DL1, CTD-2262B20.1, RP1-164F3.8, RP11-757F18.3, PHKB, TMPRSS11BNL,
GGCX, CT45A2, PRR23C, CTSW, MTND5P11, DYNC2LI1, MNS1, FBXL22, TUBB8P7, KLHL2, TAS2R43, CLEC7A, LL0XNC01-116E7.1, IFNG, ZNF385C, FAM47E, ACSBG1, DYNAP, SPARCL1, CALHM5, FNBP4, TARS3, ARHGAP6, SLC4A1, FOXD2,
APOBEC3D, PRPF39, RP11-354K4.1, FBXW10, ACKR1, RP11-454F8.2, ZNF773, GABRA2, CNTNAP3P1, FHIT, ZCCHC18, CCDC74BP1, UBXN1, RP11-530N7.2, AC069063.2, DGAT2, LMX1A, HEMK1, AF111168.1, FPGT-TNNI3K, PTPN6, EGFLAM, MSS51, RP11-562A8.1, ZNF549,
HVCN1, REPS2, TRGC2, CATIP, ZNF385D, CIMAP1D, H3P16, ZSCAN12, LILRA2, L3MBTL4, KRT8P1, CICP27, DNAJC5B, FBXW12, ZNF683, COLQ, SEC14L6, GPR137C, PPM1M, RPL17P50, RNF138P1, CCDC152, ZNF70, TRIM6, CDC73,
FES, XXBAC-BPG181M17.5, CLK3, PRKCE, RP11-458D21.5, LOXL3, SCN2B, PGAM1P11, LGI4, SLITRK5, RP11-492I2.1, CTD-3148I10.9, GU182352.1, CYB561D1, PCCA, WDR19, EEF1A1P14, CACNG8, ZNF532, RP11-169L17.3, RP11-38O23.4, HYKK, RP11-561O4.1, RASGRF1, PLA2G6,
CDHR4, AP1S3, KCNG4, PABPC1P11, FBXL2, FAM216A, CFAP69, PCDHB1, RASGEF1B, AC111200.2, LRRC74BNL, MLIP, DLL4, BRWD1, KRT18P37, TH, ZIM3, ZNF625-ZNF20, PYCR2, RP11-667M19.9, CCT6A3P, GFOD2, BNIP3P41, RPP14, IDO2

Transcription factor: ZNF835 (zinc finger protein 835)
